Organism: Mus musculus
Source: Gene Ontology annotations
Aspect: biological process
Evidence codes: IBA biological aspect of ancestor; IEA electronic annotation; ISO sequence orthology; ISS sequence or structural similarity

Genes annotated directly (1):
- Cdc123 (cell division cycle 123): involved in, ISS; IBA; IEA; ISO

GO term: eukaryotic translation initiation factor 2 complex assembly
The aggregation, arrangement and bonding together of a set of components to form an eukaryotic translation initiation factor 2 complex.
Identifier: GO:1905143
Synonyms: eIF-2 assembly; eIF-2 formation; eIF2 assembly; eIF2 formation; eukaryotic translation initiation factor 2 complex formation
Parent terms: is a protein-containing complex assembly
